GO term: neuronal ribonucleoprotein granule
Species: Macaca mulatta
Database: Gene Ontology annotations
Description: A ribonucleoprotein complex that is found in the cytoplasm of axons and dendrites, and transports translationally silenced mRNAs to dendritic synapses, where they are released and translated in response to specific exogenous stimuli.
Identifier: GO:0071598
Synonyms: neuronal RNP granule
Parent terms: is a cytoplasmic ribonucleoprotein granule; part of neuron projection cytoplasm
Aspect: cellular component
Evidence codes: IBA biological aspect of ancestor; IEA electronic annotation

Genes annotated directly (6):
- A0A5F7ZBM9: is active in, IBA
- PQBP1 (polyglutamine binding protein 1): located in, IEA
- FMR1 (Fragile X messenger ribonucleoprotein 1): located in, IEA | is active in, IEA
- UHMK1 (U2AF homology motif kinase 1): is active in, IBA | located in, IEA
- EIF4EBP2 (eukaryotic translation initiation factor 4E binding protein 2): is active in, IEA
- ARC (activity regulated cytoskeleton associated protein): is active in, IBA
